Organism: Macaca mulatta
Source: Gene Ontology annotations
Aspect: biological process
Evidence codes: IEA electronic annotation

Genes annotated directly (2):
- ALPL (alkaline phosphatase, biomineralization associated): involved in, IEA
- ANKH (ANKH inorganic pyrophosphate transport regulator): involved in, IEA

GO term: inhibition of non-skeletal tissue mineralization
A homeostatic process involved in the maintenance of non-mineral tissue, by preventing mineralization of non-skeletal tissue.
Identifier: GO:0140928
Parent terms: is a tissue homeostasis
